GO term: regulation of membrane potential
Species: Candidozyma auris
Database: Gene Ontology annotations
Description: Any process that modulates the establishment or extent of a membrane potential, the electric potential existing across any membrane arising from charges in the membrane itself and from the charges present in the media on either side of the membrane.
Identifier: GO:0042391
Parent terms: is a regulation of biological quality
Aspect: biological process
Evidence codes: IEA electronic annotation

Genes annotated directly (1):
- B9J08_003518: acts upstream of or within, IEA
